Organism: Homo sapiens
Source: Harmonizome dataset GO Biological Process Annotations 2015
Set type: biological process

Genes (7):
DLG1, DLG2, DLG3, DLG4, NETO1, NLGN1, RELN

Gene set: receptor localization to synapse
Any process in which a receptor is transported to, and/or maintained at the synapse, the junction between a nerve fiber of one neuron and another neuron or muscle fiber or glial cell. (Gene Ontology, GO_0097120)
Link: http://amigo.geneontology.org/amigo/term/GO:0097120
